# Unchar-2 iModulon

Organism: Pseudomonas syringae pv. tomato DC3000
Source: iModulonDB, dataset modulome
Method: independent component analysis of an RNA expression compendium
Expression variance explained: 0.15%

Member genes:
- qor (PSPTO_0173): NADPH:quinone reductase [Energy production and conversion]
- pqqC (PSPTO_0511): pyrroloquinoline-quinone synthase PqqC [Coenzyme transport and metabolism]
- PSPTO_0558: alpha/beta hydrolase family protein [Function unknown]
- PSPTO_0719: hypothetical protein [Function unknown]
- PSPTO_RS04130: transposase [Replication, recombination and repair]
- PSPTO_RS06010: hypothetical protein
- PSPTO_1303: DUF3820 family protein [Function unknown]
- PSPTO_1607: hypothetical protein
- PSPTO_1608: PQQ-dependent sugar dehydrogenase [Carbohydrate transport and metabolism]
- PSPTO_RS08865: DUF1534 domain-containing protein
- ohr (PSPTO_1767): organic hydroperoxide resistance protein [Post-translational modification, protein turnover,and chaperones]
- PSPTO_1786: pirin family protein [Function unknown]
- PSPTO_2011: pertactin family autotransporter [Cell wall/membrane/envelope biogenesis]
- PSPTO_RS11325: DUF1534 domain-containing protein
- PSPTO_RS11625: hypothetical protein [Cell wall/membrane/envelope biogenesis]
- kdpF (PSPTO_2241): K(+)-transporting ATPase subunit F
- PSPTO_RS12390: site-specific integrase [Replication, recombination and repair]
- PSPTO_2457: hypothetical protein [Intracellular trafficking, secretion, and vesicular transport]
- PSPTO_2890: hypothetical protein [Inorganic ion transport and metabolism]
- PSPTO_2912: ABC transporter substrate-binding protein [Amino acid transport and metabolism]
- PSPTO_3016: MmcQ/YjbR family DNA-binding protein [Function unknown]
- PSPTO_3162: YebC/PmpR family DNA-binding transcriptional regulator [Transcription]
- PSPTO_3203: antibiotic biosynthesis monooxygenase [Function unknown]
- PSPTO_3211: DUF2247 family protein [Function unknown]
- PSPTO_RS16605: hypothetical protein [Intracellular trafficking, secretion, and vesicular transport]
- PSPTO_3414: hypothetical protein
- PSPTO_3492: Gfo/Idh/MocA family oxidoreductase [Function unknown]
- PSPTO_4055: hypothetical protein
- PSPTO_4330: transposase [Replication, recombination and repair]
- PSPTO_4387: hypothetical protein
- lptC (PSPTO_4450): LPS export ABC transporter periplasmic protein LptC [Function unknown]
- nusA (PSPTO_4491): transcription termination/antitermination protein NusA [Transcription]
- ettA (PSPTO_4602): energy-dependent translational throttle protein EttA [Function unknown]
- hflK (PSPTO_4940): FtsH protease activity modulator HflK [Post-translational modification, protein turnover,and chaperones]
- PSPTO_RS29985: DUF1534 domain-containing protein
- PSPTO_RS29130: LysR family transcriptional regulator [Transcription]

Function: oxidative stress response: pqq, kdpf, organic hydroperoxide resistance protein, pirin (ortholog); nusA
Category: Uncharacterized
